# abnormal hippocampus pyramidal cell layer

Organism: Mus musculus (genes given as human orthologs)
Source: Harmonizome dataset MPO Gene-Phenotype Associations
Set type: phenotype
Association: gene-phenotype associations from phenotyping studies of knockout mice
Measurement: association by various assays depending on phenotype

Genes (55):
ABI2, APC2, ARPC3, ATP1A3, C1QA, CACNG8, CD81, CDK5R1, CLCN3, CLN3, CLSTN3, CPEB3, CRMP1, CSF1, CTNNA2, CTNND1, DAB1, DCX, DLG4, DPYSL4, DUSP3, EFNA3, EHMT1, EIF4EBP2, EPG5,
FMR1, FUS, FYN, HDAC2, ISLR2, KALRN, KCNJ6, KLF7, KLK8, LMX1A, LRP8, LYST, MAPT, NCAM1, NDEL1, NR4A3, PAFAH1B1, POU1F1, RELN, SHANK1, SLC1A2, STAM, SYN1, SYNGAP1, TNR,
TRIB2, TUBA1A, USP14, YWHAE, ZBTB18

Link: http://www.informatics.jax.org/searches/Phat.cgi?id=MP:0008284
